Organism: Homo sapiens
Source: Harmonizome dataset GO Biological Process Annotations
Set type: biological process
Association: gene-biological process associations from curated gene annotations
Measurement: association by literature curation

Genes (9):
- STX6 (syntaxin 6)
- GCC2 (GRIP and coiled-coil domain containing 2)
- OPTN (optineurin)
- GOLPH3 (golgi phosphoprotein 3)
- STX16 (syntaxin 16)
- VTI1A (vesicle transport through interaction with t-SNAREs 1A)
- MYO18A (myosin XVIIIA)
- VAMP4 (vesicle associated membrane protein 4)
- TMED5 (transmembrane p24 trafficking protein 5)

Gene list: golgi ribbon formation
The formation of a continuous ribbon of interconnected Golgi stacks of flat cisternae. (Gene Ontology, GO_0090161)
Link: http://amigo.geneontology.org/amigo/term/GO:0090161
